Organism: Xenopus tropicalis
Source: Alliance of Genome Resources disease annotations
Evidence codes: IEA electronic annotation

Associated genes (3):
- polg (polymerase (DNA) gamma, catalytic subunit): implicated via orthology, IEA based on MIP1 (Sce), POLG (Hsa)
- slc25a4 (solute carrier family 25 member 4): implicated via orthology, IEA based on SLC25A4 (Hsa)
- twnk (twinkle mtDNA helicase): implicated via orthology, IEA based on TWNK (Hsa)

Further genes annotated to more specific terms (9):
rrm1 dguok slc25a5 polg2 tk2 rnaseh1 rrm2b tfam top3a

Disease: chronic progressive external ophthalmoplegia
A mitochondrial myopathy characterized by weakness of extraocular muscles, usually evident from bilateral ptosis and/or ophthalmoplegia, that has material basis in mitochondrial DNA deletions.
Identifier: DOID:12558
Synonyms: CPEO; Graefe's disease; Graefe disease; Mitochondrial Ocular Myopathy; ocular muscular dystrophy; Ocular Myopathy of Von Graefe Fuchs
Parent terms: is a ophthalmoplegia; is a mitochondrial myopathy
Child terms with annotated genes: autosomal dominant progressive external ophthalmoplegia with mitochondrial DNA deletions 2 (2); autosomal dominant progressive external ophthalmoplegia with mitochondrial DNA deletions 5 (2); autosomal dominant progressive external ophthalmoplegia with mitochondrial DNA deletions 3 (1); autosomal dominant progressive external ophthalmoplegia 1 (1); autosomal dominant progressive external ophthalmoplegia with mitochondrial DNA deletions 4 (3); Kearns-Sayre syndrome (1); Progressive External Ophthalmoplegia with Mitochondrial DNA Deletions, Autosomal Recessive (6)
